Organism: Xenopus laevis
Source: Gene Ontology annotations
Aspect: biological process
Evidence codes: IEA electronic annotation

Genes annotated directly (1):
- micu1.S (mitochondrial calcium uptake 1 S homeolog): acts upstream of or within, IEA

GO term: positive regulation of cristae formation
Any process that activates or increases the frequency, rate or extent of cristae formation.
Identifier: GO:1903852
Synonyms: up regulation of cristae formation; up-regulation of cristae formation; upregulation of cristae formation
Parent terms: is a positive regulation of organelle organization; is a regulation of cristae formation
Regulates: positively regulates cristae formation
